Organism: Homo sapiens
Source: Alliance of Genome Resources disease annotations
Evidence codes: IAGP association of genotype and phenotype

Associated genes (1):
- UPF3B (UPF3B regulator of nonsense mediated mRNA decay): implicated, IAGP

Disease: syndromic X-linked intellectual disability 14
A syndromic X-linked intellectual disability characterized by mild to severe intellectual disability, autistic features, slender build, poor musculature, long, thin face, high-arched palate, high nasal bridge, and pectus deformities that has material basis in mutation in the UPF3B gene on chromosome Xq24.
Identifier: DOID:0060821
Synonyms: MRXS14; syndromic X-linked intellectual developmental disorder 14; syndromic X-linked mental retardation 14
Parent terms: is a syndromic X-linked intellectual disability
